GO term: T cell secretory granule organization
Species: Mus musculus
Database: Gene Ontology annotations
Description: A process that is carried out at the cellular level which results in the assembly, arrangement of constituent parts, or disassembly of a secretory granule in a T cell. A secretory granule is a small subcellular vesicle, surrounded by a membrane, that is formed from the Golgi apparatus and contains a highly concentrated protein destined for secretion.
Identifier: GO:0033371
Synonyms: T cell secretory granule organisation; T lymphocyte secretory granule organization; T-cell secretory granule organization; T-lymphocyte secretory granule organization
Parent terms: is a secretory granule organization
Child terms with annotated genes: protein localization to T cell secretory granule (1)
Aspect: biological process
Evidence codes: IMP mutant phenotype

Genes annotated directly (1):
- Srgn (serglycin): involved in, IMP PMID:16046402
